Genital warts
Homo sapiens, Human Phenotype Ontology gene annotations

Warts affecting the skin in the genital area (penile shaft, scrotum, vagina, or labia majora). Warts can be small, beginning as a pinhead-size swelling that may become larger and take on a pedunculated appearance. Warts can spread and coalesce into large masses in the genital or anal area. Their color is variable but tends to be skin colored or darker, and they may occasionally bleed. Warts may cause itching, redness, or discomfort. An outbreak of genital warts may also cause psychological distress.

Identifier: HP:0032301
Parent terms: is a Verrucae

Genes with this phenotype in their diseases (2):
- FLT3LG (fms related receptor tyrosine kinase 3 ligand): immunodeficiency 125 (OMIM:620926, 2/2)
- ICOSLG (inducible T cell costimulator ligand): immunodeficiency 119 (OMIM:620825, 1/1)

Genes in whose patients this phenotype was looked for and not seen (1):
- CD28 (CD28 molecule): immunodeficiency 123 with HPV-related verrucosis (OMIM:620901, 0/3)
